Organism: Homo sapiens
Source: Harmonizome dataset HPO Gene-Disease Associations
Set type: phenotype
Association: gene-phenotype associations by mapping disease genes to disease phenotypes
Measurement: association by data aggregation

Genes (231):
ABCD1 AGGF1 AGPAT2 AIP AIRE ALDOA ALG1 ALMS1 ANOS1 ANTXR1 AR ARL6 ARMC5 ARSL ATM ATRX BAZ1B BBS1 BBS10 BBS12 BBS2 BBS4 BBS5 BBS7 BBS9
BCS1L BMP15 BMP4 BMPR1B BSCL2 CAV1 CEP290 CHD7 CLIP2 CLPP CNBP COQ2 CREBBP CTDP1 CTNS CUL4B CYP11B1 CYP17A1 CYP19A1 CYP21A2 DCAF17 DHCR7 DHH DMPK DUSP6
EIF2B1 EIF2B2 EIF2B3 EIF2B4 EIF2B5 ELN ERCC2 ERCC3 ERCC8 ESR1 F10 F2 F5 F7 FAM111B FANCA FANCC FANCD2 FANCE FEZF1 FGA FGB FGD1 FGF17 FGF8
FGFR1 FGG FLII FLRT3 FMR1 FOS FOXL2 FSHB FSHR G6PC1 GALT GFI1B GHR GLA GLI3 GNAS GNRH1 GNRHR GP1BA GP1BB GP6 GP9 GTF2H5 GTF2I GTF2IRD1
H6PD HARS2 HDAC8 HESX1 HFE HFM1 HJV HRAS HS6ST1 HSD11B1 HSD17B4 IDH1 IDH2 IER3IP1 IFT27 IL17RD INSR ITGA2B ITGA8 ITGB3 KDM6A KISS1 KISS1R KMT2D KRAS
LARS2 LEPR LHB LHCGR LHX4 LIMK1 LMNA LZTFL1 MAGEL2 MCFD2 MKKS MKRN3 MKS1 MYH9 NBEAL2 NDN NFIX NIN NIPBL NR0B1 NR3C1 NR5A1 NSD1 NSMF PAPSS2
PAX2 PCNT PCSK1 PGM1 PHF6 PLAU PLIN1 PMM2 PNPLA6 POF1B POLD1 POLG POLR3A POLR3B PPARG PPP1R3A PRKAR1A PRLR PROK2 PROKR2 PROP1 PSMC3IP PTH1R PTPN11 PUS1
RAB23 RAB3GAP2 RAD21 RAI1 RBM28 RECQL4 RET RFC2 RIN2 RNF216 SCP2 SEMA3A SEMA3E SERPINE1 SIL1 SLC29A3 SLC37A4 SLC39A4 SMAD4 SMC1A SMC3 SNRPN SOX10 SOX2 SPRY4
SRY SSTR5 STAG3 STAR STAT3 STEAP3 STK11 TAC3 TACR3 TBL2 TBX3 TFR2 TGFB1 TNXB TP63 TRIM32 TRMT10A TSC1 TSC2 TTC8 TWNK VPS13B VWF WAS WDPCP
WDR11 WIPF1 WNT4 WNT7A WRN WT1

Gene list: puberty and gonadal disorders
Link: http://compbio.charite.de/hpoweb/showterm?id=HP:0008373
